Transcription factor: ZNF329 (zinc finger protein 329)
Species: Homo sapiens
Database: ChEA3 tissue library, adipose
Content: genes co-expressed with the factor in samples of this tissue

Co-expressed genes (300):
PCDHB5, ESCO1, RCOR2, RBM14-RBM4, MMAA, TAF5, RP11-561B11.2, KRT8P12, EPHA10, CDYL, RP11-603J24.9, FRG1EP, PLPPR3, DTYMK, PDXP, XXBAC-B562F10.11, RP11-480I12.9, CTD-3105H18.18, TOR1B, RP11-20I23.1, SNORC, ZNF80, ANKUB1, ZNF257, RP11-420K14.9,
MYO3A, PIGFP2, HNRNPA1P4, OR4K8P, PRPF38AP2, ANXA2P2, RP11-87C12.2, EIF1P3, IFITM5, VWA5B2, ACTBP8, CTD-3006G17.2, MAFA, VPS26C, ASPHD2, CH17-184J24.1, AHSP, SAMD5, ZNF99, TEKT3, FTH1P10, KCNMB3, OR5BK1P, STIL, COL4A6,
CYB5R2, RPP14, PSMD9, PTRH2, TPRXL, LRRTM2, PITX2, POC5, BBS9, LBX2, H4C9, STAP2, HRNR, UBE2Q2P2, TRPV3, LILRA5, MAP3K12, OLR1, MYCL, WDR89, DNAJC2, RP4-791C19.1, PON3, TICAM2, BRD7P2,
RP11-47I22.4, ATG12, RNF121, BLOC1S3, RITA1, ACBD6, POPDC1, ERI2, MXD3, SIRAL1, ATP6V1A, GTF3C3, ZNF101, RIOK2, SCNN1A, RHEX, ZNF687, SBK1, CNST, EIF3FP3, SPTBN4, PEX39, TRIM35, MOSPD1, SLC37A3,
FLT3LG, BCLAF3, ZNF430, PGPEP1, PLAA, CDH12, FGD6, ZFP62, DISP2, GTF2E2, SLC18A2, DFFA, VPS8, QSOX2, PTCD3, GOT1, OSBPL7, CNIH4, BLOC1S2, GNPDA2, PYCARD, ZSWIM9, H2BC9, RFFL, ZBTB48,
RNF25, SEPTIN1, TMEM209, RUBCNL, ABCC10, NADK2, IFT172, AMT, KLHL2, PDZRN3, ARMH3, DBT, ZNF559, SLC10A5, RP11-307A17.2, TTC21A, BSDC1, TTPAL, ORMDL2, NRBF2, ZDHHC16, UGGT1, KIAA1614, TMCC2, DNAJC9,
AGGF1, STON2, NUP58, RBM27, PHACTR1, NEK8, TYW3, OGFOD3, MTX3, SLC16A10, SLC71A1, CASP3, BBS2, ABCF2, CRKL, CDC42P6, PHB2, MTO1, ZNF248, CCP110, ZNF426, STARD4, TSPYL1, RSBN1L, ETNK2,
IL17RA, BIVM-ERCC5, FAM120C, SMIM15, BTBD19, FPR2, PLCXD1, RNF41, PCDHA4, PKD1L1, SCD5, ZYG11B, RGP1, H2AC6, GMCL1, SUFU, RRM2B, TMEM181, SOX6, GRSF1, CNPY2, SEC23A, DNAJC19, ATF6, GSK3B,
MICA, H4C2, LARP4, STT3B, PPIP5K2, SYAP1, ANKRD50, FAF1, CPQ, TOR1AIP2, ERCC1, PDE3A, MAN1A2, RNF6, TANGO2, TMX2P1, AC004386.4, DYRK2, VPS26B, SLC18B1, PGS1, H4C16, PSMD14, SLC39A9, CEP250,
PRORP, TMEM192, ST8SIA1, RPTOR, TPD52, MDM2, NSUN2, RCCD1, SLC9A6, ZNF132, LATS1, ALDH18A1, TLK2, ZNF124, RPS6KA4, MRPL30, PANK1, ZBTB3, ATP5PB, UBE2O, ZNF485, DPM1, FCRLA, ZNF543, SLC25A52,
CDKN1A, MLYCD, GXYLT2, ECPAS, YARS2, FASTKD5, DNAH14, GATC, AP3B2, XPNPEP1, CCT2, RP11-557J10.3, ZNF772, MRPL55, LEPROTL1, XRN2, CYP51A1, FBXO22, POLR1E, EXTL3, ACSF2, BZW1P2, PSMC2, WDR74, ASCC3,
CEP76, VDAC2, NAPG, FOCAD, AOC4P, CENPC, G3BP1, RAP1GDS1, DNAI3, SLC39A6, GYG1, THTPA, SELENOI, DLAT, WDR3, NRSN1, AL513412.1, KRI1, FCRLB, AFG3L2, CLPB, PHF8, FERRY3, FAR2, MTRNR2L4
